# gluconeogenesis

Organism: Homo sapiens
Source: Harmonizome dataset GeneRIF Biological Term Annotations
Set type: biological term
Association: gene-biological term associations from literature-supported statements describing functions of genes
Measurement: association by literature curation

The formation of glucose from noncarbohydrate precursors, such as pyruvate, amino acids and glycerol. (Gene Ontology, GO_0006094)

Genes (35):
ADIPOQ, APOA4, CCAR2, CNR1, CREB3L3, ESRRG, FOXO1, FOXO6, G6PC1, GHRL, GPI, HCFC1, HDAC1, HGF, HMGA1, HNF4A, HSD11B1, HSD11B2, LPL, MAPK1, MIR33B, NR0B2, NR1D1, OGT, ONECUT1,
PCK2, PCMT1, PRKAA2, PROX1, SLC35B4, SULT2B1, TALDO1, TCF7L2, TPI1, USF1
